Organism: Macaca mulatta
Source: Gene Ontology annotations
Aspect: molecular function
Evidence codes: IEA electronic annotation

Genes annotated directly (2):
- SCAF8 (SR-related CTD associated factor 8): enables, IEA
- RPAP2 (RNA polymerase II associated protein 2): enables, IEA

Further genes annotated to more specific terms (54):
AGO1, AGO2, AHR, AR, CCAR2, CDC73, CTDP1, CTR9, DHX9, DRAP1, ELOF1, ELP2, ERBB2, ERCC1, ERCC4, ESR1, FBL, FOXF2, GPN1, GTF2A1, GTF2A2, GTF2B, GTF2E2, HNRNPU, LEO1,
MAF1, NOP58, PAF1, PCF11, PCIF1, RECQL5, RPRD1A, RPRD1B, RPRD2, RTF1, RTRAF, RUVBL1, SCAF1, SCAF4, SMYD2, SMYD3, SUPT4H1, TAF1, TAF7, TBP, TCF4, TP53, URI1, UVSSA, WAC,
WDR43, WHR1, ZNF326, ZNHIT6

GO term: RNA polymerase core enzyme binding
Binding to an RNA polymerase core enzyme, containing a specific subunit composition defined as the core enzyme.
Identifier: GO:0043175
Parent terms: is a RNA polymerase binding
Child terms with annotated genes: RNA polymerase II complex binding (53); RNA polymerase III core binding (1); RNA polymerase I core binding (1)
